larval abdominal 7 anterior commissure
Drosophila melanogaster, FlyBase phenotype annotations (phenotypic class, or the anatomical structure affected)

Any larval abdominal anterior commissure (FBbt:00001110) that is part of some larval abdominal 7 neuromere (FBbt:00111039).

Identifier: FBbt:00001117
Parent terms: is a larval abdominal anterior commissure; part of larval abdominal 7 neuromere

Genes whose perturbation gives this phenotype (1):
- pnt (pointed): pnt<Δ18> PMID:8244007; pnt<Δ56> PMID:8244007
